Organism: Mus musculus
Source: Mouse Genome Informatics, Mammalian Phenotype annotations of single-gene genotypes

Genes whose perturbation gives this phenotype (8):
- Ctsl (cathepsin L): Ctsl<tm1Cptr>/Ctsl<tm1Cptr> PMID:11972068
- Dsp (desmoplakin): Dsp<rul>/Dsp<rul> PMID:25659760
- Hcn3 (hyperpolarization-activated, cyclic nucleotide-gated K+ 3): Hcn3<tm1.1Biel>/Hcn3<tm1.1Biel> PMID:21903939
- Kcne3 (potassium voltage-gated channel, Isk-related subfamily, gene 3): Kcne3<tm1Gwab>/Kcne3<tm1Gwab> PMID:24225147
- Kcnq1 (potassium voltage-gated channel, subfamily Q, member 1): Kcnq1<tm2Kpfe>/Kcnq1<tm2Kpfe> PMID:15498462; Kcnq1<tm1Kpfe>/Kcnq1<tm1Kpfe> PMID:11226272
- Mypn (myopalladin): Mypn<tm1.1Epu>/Mypn<+> PMID:25541130
- Scn5a (sodium channel, voltage-gated, type V, alpha): Scn5a<tm1Pec>/Scn5a<+> PMID:11533705
- Vegfa (vascular endothelial growth factor A): Vegfa<tm1Pec>/Vegfa<tm1Pec> PMID:10229225

Phenotype: abnormal T wave
any anomaly in the T wave which is normally caused by the repolarization (or recovery) of the ventricles
Identifier: MP:0010505
Synonyms: abnormal T-wave
Parent terms: is a abnormal heart electrocardiography waveform feature
